Organism: Macaca mulatta
Source: Gene Ontology annotations
Aspect: biological process
Evidence codes: IBA biological aspect of ancestor; IEA electronic annotation; ISS sequence or structural similarity

Genes annotated directly (6):
- APLNR (apelin receptor): involved in, IBA; ISS
- CXADR (CXADR Ig-like cell adhesion molecule): involved in, ISS
- RAMP2 (receptor activity modifying protein 2): involved in, ISS
- TGFB2 (transforming growth factor beta 2): involved in, ISS; IEA
- TGFBR1 (transforming growth factor beta receptor 1): involved in, IBA; ISS
- ZDHHC16 (zinc finger DHHC-type palmitoyltransferase 16): involved in, IEA; IBA

Genes annotated directly: involved in, IEA (53):
- SH3PXD2A (SH3 and PX domains 2A)
- EDNRA (endothelin receptor type A)
- CITED2 (Cbp/p300 interacting transactivator with Glu/Asp rich carboxy-terminal domain 2)
- FLRT3 (fibronectin leucine rich transmembrane protein 3)
- PTPN11 (protein tyrosine phosphatase non-receptor type 11)
- RBP4 (retinol binding protein 4)
- SMG9 (SMG9 nonsense mediated mRNA decay factor)
- CRIPTO (cripto, EGF-CFC family member)
- KCNQ1 (potassium voltage-gated channel subfamily Q member 1)
- DZIP1 (DAZ interacting zinc finger protein 1)
- TRAF3IP2 (TRAF3 interacting protein 2)
- SOX4 (SRY-box transcription factor 4)
- SALL1 (spalt like transcription factor 1)
- HSPB7 (heat shock protein family B (small) member 7)
- NIPBL (NIPBL cohesin loading factor)
- LOC702851
- MTHFD1 (methylenetetrahydrofolate dehydrogenase, cyclohydrolase and formyltetrahydrofolate synthetase 1)
- GATA5 (GATA binding protein 5)
- COL3A1 (collagen type III alpha 1 chain)
- PRICKLE1 (prickle planar cell polarity protein 1)
- PCSK5 (proprotein convertase subtilisin/kexin type 5)
- WT1 (WT1 transcription factor)
- NKX3-1 (NK3 homeobox 1)
- PKD2 (polycystin 2, transient receptor potential cation channel)
- CDKN1A (cyclin dependent kinase inhibitor 1A)
- FOXC2 (forkhead box C2)
- WNK1 (WNK lysine deficient protein kinase 1)
- APELA (apelin receptor early endogenous ligand)
- POU4F2 (POU class 4 homeobox 2)
- FBN1 (fibrillin 1)
- BMP2 (bone morphogenetic protein 2)
- ZIC3 (Zic family member 3)
- DAW1 (dynein assembly factor with WD repeats 1)
- RIPPLY3 (ripply transcriptional repressor 3)
- ATF2 (activating transcription factor 2)
- IFT122 (intraflagellar transport 122)
- BCOR (BCL6 corepressor)
- CACNA1C (calcium voltage-gated channel subunit alpha1 C)
- HTR2B (5-hydroxytryptamine receptor 2B)
- NTRK3 (neurotrophic receptor tyrosine kinase 3)
- RBPJ (recombination signal binding protein for immunoglobulin kappa J region)
- WNT3A (Wnt family member 3A)
- POU4F1 (POU class 4 homeobox 1)
- STRA6 (signaling receptor and transporter of retinol STRA6)
- ECE1 (endothelin converting enzyme 1)
- CDKN1B (cyclin dependent kinase inhibitor 1B)
- TBX5 (T-box transcription factor 5)
- NOTCH1 (notch receptor 1)
- FOXF1 (forkhead box F1)
- SH3PXD2B (SH3 and PX domains 2B)
- PKD1 (polycystin 1, transient receptor potential channel interacting)
- MYOCD (myocardin)
- GATA4 (GATA binding protein 4)

Genes annotated directly: involved in, IBA (38):
HAND1, ACVR1, HAND2, PDLIM3, FN1, UTY, A0A5F7ZC55, NEK8, GJA5, PKP2, TGFB3, LDB3, PDLIM5, ZFPM2, TGFBR2, BMP7, BMP5, SMYD2, PDLIM1, POPDC3, PDLIM7, PDLIM4, ZFPM1, ADAP2, SOX9,
PDLIM2, CCM2, CACYBP, SMYD1, POPDC2, BMP6, HEG1, KDM6B, ACVRL1, SMYD3, KDM6A, DNAAF4, HOPX

Genes annotated directly: involved in, IBA; IEA (9):
MYL2, MEF2A, TAB2, POPDC1, TGFB1, SOX17, MEF2C, GJA1, SMYD4

Further genes annotated to more specific terms (141):
- ACTN2 (actinin alpha 2)
- ADAMTS19 (ADAM metallopeptidase with thrombospondin type 1 motif 19)
- ADAMTS5 (ADAM metallopeptidase with thrombospondin type 1 motif 5)
- ADGRG6 (adhesion G protein-coupled receptor G6)
- ALPK2 (alpha kinase 2)
- ANK2 (ankyrin 2)
- ANKRD1 (ankyrin repeat domain 1)
- ASB2 (ankyrin repeat and SOCS box containing 2)
- BMP10 (bone morphogenetic protein 10)
- BMP4 (bone morphogenetic protein 4)
- BMPR1A (bone morphogenetic protein receptor type 1A)
- BMPR2 (bone morphogenetic protein receptor type 2)
- CCDC39 (coiled-coil domain 39 molecular ruler complex subunit)
- CCM2L (CCM2 like scaffold protein)
- CDC42 (cell division cycle 42)
- CER1 (cerberus 1, DAN family BMP antagonist)
- CFC1 (cryptic, EGF-CFC family member 1)
- CHD7 (chromodomain helicase DNA binding protein 7)
- CHRD (chordin)
- CPE (carboxypeptidase E)
- CSRP3 (cysteine and glycine rich protein 3)
- CTNNB1 (catenin beta 1)
- DCHS1 (dachsous cadherin-related 1)
- DIPK2A (divergent protein kinase domain 2A)
- DLL1 (delta like canonical Notch ligand 1)
- DLL4 (delta like canonical Notch ligand 4)
- DNAAF1 (dynein axonemal assembly factor 1)
- DNAAF19 (dynein axonemal assembly factor 19)
- DSG2 (desmoglein 2)
- DSP (desmoplakin)
- DVL1 (dishevelled segment polarity protein 1)
- DVL2 (dishevelled segment polarity protein 2)
- EDN1 (endothelin 1)
- EFNA1 (ephrin A1)
- ELN (elastin)
- EMILIN1 (elastin microfibril interfacer 1)
- EMP2 (epithelial membrane protein 2)
- ENG (endoglin)
- EPHB4 (EPH receptor B4)
- FGF8 (fibroblast growth factor 8)
- FHOD3 (formin homology 2 domain containing 3)
- FLRT2 (fibronectin leucine rich transmembrane protein 2)
- FOLR1 (folate receptor alpha)
- FOXH1 (forkhead box H1)
- GATA3 (GATA binding protein 3)
- GATA6 (GATA binding protein 6)
- GREM1 (gremlin 1, DAN family BMP antagonist)
- HAS2 (hyaluronan synthase 2)
- HES1 (hes family bHLH transcription factor 1)
- HEY2 (hes related family bHLH transcription factor with YRPW motif 2)
- HEYL (hes related family bHLH transcription factor with YRPW motif like)
- ID2 (inhibitor of DNA binding 2)
- IHH (Indian hedgehog signaling molecule)
- ILK (integrin linked kinase)
- INSR (insulin receptor)
- IRX3 (iroquois homeobox 3)
- ISL1 (ISL LIM homeobox 1)
- JAG1 (jagged canonical Notch ligand 1)
- KDR (kinase insert domain receptor)
- LEMD2 (LEM domain nuclear envelope protein 2)
- LRP2 (LDL receptor related protein 2)
- LRRC10 (leucine rich repeat containing 10)
- MAML1 (mastermind like transcriptional coactivator 1)
- MED1 (mediator complex subunit 1)
- MEF2D (myocyte enhancer factor 2D)
- MEGF8 (multiple EGF like domains 8)
- MESP1 (mesoderm posterior bHLH transcription factor 1)
- MESP2 (mesoderm posterior bHLH transcription factor 2)
- MMP21 (matrix metallopeptidase 21)
- MTOR (mechanistic target of rapamycin kinase)
- MYBPC3 (myosin binding protein C3)
- MYH11 (myosin heavy chain 11)
- MYH13 (myosin heavy chain 13)
- MYH6 (myosin heavy chain 6)
- MYL3 (myosin light chain 3)
- MYL7 (myosin light chain 7)
- MYLK2 (myosin light chain kinase 2)
- NEBL (nebulette)
- NKX2-5 (NK2 homeobox 5)
- NKX2-6 (NK2 homeobox 6)
- NOG (noggin)
- NOTCH2 (notch receptor 2)
- NPHP3 (nephrocystin 3)
- NPY1R (neuropeptide Y receptor Y1)
- NPY2R (neuropeptide Y receptor Y2)
- NPY5R (neuropeptide Y receptor Y5)
- NRAP (nebulin related anchoring protein)
- NRG1 (neuregulin 1)
- NRP2 (neuropilin 2)
- PARVA (parvin alpha)
- PDGFRA (platelet derived growth factor receptor alpha)
- PDGFRB (platelet derived growth factor receptor beta)
- PITX2 (paired like homeodomain 2)
- PLEC (plectin)
- PLXNA4 (plexin A4)
- PLXND1 (plexin D1)
- PROX1 (prospero homeobox 1)
- RB1 (RB transcriptional corepressor 1)
- RBM20 (RNA binding motif protein 20)
- RBM24 (RNA binding motif protein 24)
- REST (RE1 silencing transcription factor)
- RHOA (ras homolog family member A)
- RYR1 (ryanodine receptor 1)
- RYR2 (ryanodine receptor 2)
- S1PR1 (sphingosine-1-phosphate receptor 1)
- SEMA3C (semaphorin 3C)
- SFRP2 (secreted frizzled related protein 2)
- SGCD (sarcoglycan delta)
- SGCG (sarcoglycan gamma)
- SGCZ (sarcoglycan zeta)
- SHOX2 (SHOX homeobox 2)
- SIK1 (salt inducible kinase 1)
- SLIT2 (slit guidance ligand 2)
- SLIT3 (slit guidance ligand 3)
- SMAD2 (SMAD family member 2)
- SMAD6 (SMAD family member 6)
- SMAD7 (SMAD family member 7)
- SMO (smoothened, frizzled class receptor)
- SNAI1 (snail family transcriptional repressor 1)
- SNAI2 (snail family transcriptional repressor 2)
- SOX11 (SRY-box transcription factor 11)
- SPRED1 (sprouty related EVH1 domain containing 1)
- SRF (serum response factor)
- TBX18 (T-box transcription factor 18)
- TBX19 (T-box transcription factor 19)
- TBX2 (T-box transcription factor 2)
- TBX20 (T-box transcription factor 20)
- TBX3 (T-box transcription factor 3)
- TBXT (T-box transcription factor T)
- TCAP (titin-cap)
- TGFBR3 (transforming growth factor beta receptor 3)
- TIE1 (tyrosine kinase with immunoglobulin like and EGF like domains 1)
- TMEM65 (transmembrane protein 65)
- TNFRSF1A (TNF receptor superfamily member 1A)
- TNNC1 (troponin C1, slow skeletal and cardiac type)
- TNNT2 (troponin T2, cardiac type)
- TTN (titin)
- VANGL2 (VANGL planar cell polarity protein 2)
- WNT11 (Wnt family member 11)
- WNT5A (Wnt family member 5A)
- ZNF592 (zinc finger protein 592)

GO term: heart development
The process whose specific outcome is the progression of the heart over time, from its formation to the mature structure. The heart is a hollow, muscular organ, which, by contracting rhythmically, keeps up the circulation of the blood.
Identifier: GO:0007507
Parent terms: is a animal organ development; part of circulatory system development
Child terms with annotated genes: heart morphogenesis (130); endocardium development (6); heart valve development (41); endocardial cushion development (29); cardiac chamber development (79); adult heart development (8); embryonic heart tube development (37); cardiocyte differentiation (56); atrioventricular canal development (9); cardiac muscle tissue development (79); pericardium development (8); heart growth (6); cell migration involved in heart development (11); coronary vasculature development (11); determination of heart left/right asymmetry (26); cardiac jelly development (3)
